Organism: Homo sapiens
Source: DSigDB
Evidence: ChEMBL activity

Targets (6):
- GAA (alpha glucosidase): Potency 31622.8 nM
- CYP2C9 (cytochrome P450 family 2 subfamily C member 9): AC50 5011.87 nM; Potency 5011.9 nM
- MAPT (microtubule associated protein tau): Potency 14125.4 nM
- CYP3A4 (cytochrome P450 family 3 subfamily A member 4): AC50 5011.87 nM; Potency 5011.9 nM
- HPGD (15-hydroxyprostaglandin dehydrogenase): Potency 35481.3 nM
- ALOX15 (arachidonate 15-lipoxygenase): Potency 251.2 nM

Compound: AM 404
